# Hypertrophic neuropathy of infancy

Organism: Homo sapiens
Source: DisGeNET, all sources
Class: Disease or Syndrome

Score 0.1 to 0.3 (21):
COX6A1, DYNC1H1, EGR2, GARS1, GJB1, LMNA, MPZ, NEFL, PMP22, MTMR2, FIG4, MFN2, SLC12A6, NDRG1, KIF1B, GDAP1, DHTKD1, SH3TC2, SBF2, LRSAM1, FGD4

UMLS: C1408174
